AVKR
Caenorhabditis elegans, Alliance of Genome Resources curated wild-type expression

Ring and ventral cord interneuron.

Identifier: WBbt:0003844
Parent terms: is a head neuron; is a AVK; is a embryonic cell; part of ventral ganglion (post)

Genes expressed here (53):
- cam-1 (Tyrosine-protein kinase receptor cam-1): (Nematoda Life Stage, in situ reporter) PMID:10556063
- ceh-100 (Homeobox domain-containing protein): (L4 larva Ce, expression assay) PMID:32814896
- ceh-18 (Homeobox protein ceh-18;POU domain protein): (L4 larva Ce, in situ reporter) PMID:32814896
- ceh-21 (Homeobox protein ceh-21): (L4 larva Ce, in situ reporter) PMID:32814896
- ceh-30 (Homeobox protein ceh-30): (L4 larva Ce, in situ reporter) PMID:32814896
- ceh-38 (Homeobox protein ceh-38;One cut domain family member): (L4 larva Ce, in situ reporter) PMID:32814896
- ceh-39 (Homeobox protein ceh-39): (L4 larva Ce, in situ reporter) PMID:32814896
- ceh-41 (Homeobox domain-containing protein): (L4 larva Ce, in situ reporter) PMID:32814896
- ceh-44 (Homeobox protein cut-like ceh-44): (L4 larva Ce, expression assay) PMID:32814896
- ceh-48 (One cut domain family member): (L4 larva Ce, in situ reporter) PMID:32814896
- ceh-58 (Homeobox domain-containing protein): (L4 larva Ce, expression assay) PMID:32814896
- ceh-74 (Homeobox domain-containing protein): (L4 larva Ce, in situ reporter) PMID:32814896
- ceh-82 (Homeobox domain-containing protein): (L4 larva Ce, in situ reporter) PMID:32814896
- ceh-88 (Homeobox domain-containing protein): (L4 larva Ce, in situ reporter) PMID:32814896
- ceh-89 (Homeodomain-only protein): (L4 larva Ce, expression assay) PMID:32814896
- coel-1 (Tubulin-specific chaperone cofactor E-like protein): (Nematoda Life Stage, in situ reporter) PMID:24098140
- coq-8 (Atypical kinase coq-8, mitochondrial): (Nematoda Life Stage, in situ reporter) PMID:16412698
- dbl-1 (Protein dbl-1): (Nematoda Life Stage, in situ reporter) PMID:9847238
- dkf-2 (Serine/threonine-protein kinase dkf-2): (Nematoda Life Stage, in situ reporter) PMID:19671928
- efn-2 (Ephrin RBD domain-containing protein): (Nematoda Life Stage, in situ reporter) PMID:23979582
- fax-1 (Nuclear hormone receptor family member fax-1): (Nematoda Life Stage, in situ reporter) PMID:10648229; (Nematoda Life Stage, immunohistochemistry) PMID:16183052
- flp-1 (SQPNFLRF-amide): (Nematoda Life Stage, in situ reporter) PMID:15236235; (Nematoda Life Stage, in situ reporter) PMID:11493519; 2 more
- frpr-3 (G-protein coupled receptors family 1 profile domain-containing protein): (Nematoda Life Stage, in situ reporter) PMID:30146306
- gcy-29 (Receptor-type guanylate cyclase gcy-29): (Nematoda Life Stage, in situ reporter) PMID:16547101
- glr-4 (GLutamate Receptor family (AMPA)): (Nematoda Life Stage, in situ reporter) PMID:33378642
- glr-5 (GLutamate Receptor family (AMPA)): (Nematoda Life Stage, in situ reporter) PMID:11222641
- hlh-15 (Helix-loop-helix protein 15): (Nematoda Life Stage, in situ reporter) PMID:37810458
- ins-27 (INSulin related): (Nematoda Life Stage, in situ reporter) PMID:33984269
- inx-12 (Innexin-12): (Nematoda Life Stage, in situ reporter) PMID:19621339
- inx-18 (Innexin): (Nematoda Life Stage, in situ reporter) PMID:19621339
- inx-19 (Innexin-19): (Nematoda Life Stage, in situ reporter) PMID:19621339
- inx-2 (Innexin-2): (Nematoda Life Stage, in situ reporter) PMID:19621339
- inx-6 (Innexin-6): (Nematoda Life Stage, in situ reporter) PMID:19621339
- inx-7 (Innexin;Innexin-7): (Nematoda Life Stage, in situ reporter) PMID:19621339
- inx-8 (Innexin-8): (Nematoda Life Stage, in situ reporter) PMID:19621339
- inx-9 (Innexin): (Nematoda Life Stage, in situ reporter) PMID:19621339
- let-60 (Ras protein let-60): (Nematoda Life Stage, in situ reporter) PMID:9533963
- lin-41 (Protein lin-41): (Nematoda Life Stage, expression assay) PMID:35622497
- ncs-1 (Neuronal calcium sensor 1): (Nematoda Life Stage, in situ reporter) PMID:28143932; (Nematoda Life Stage, in situ reporter) PMID:11343658
- nlp-49 (Neuropeptide-Like Protein): (Nematoda Life Stage, in situ reporter) PMID:30201834
- nmur-1 (G-protein coupled receptors family 1 profile domain-containing protein): (Nematoda Life Stage, in situ reporter) PMID:32350283
- npr-10 (G-protein coupled receptors family 1 profile domain-containing protein): (Nematoda Life Stage, in situ reporter) PMID:34465863
- ntc-1 (Nematocin): (Nematoda Life Stage, in situ reporter) PMID:23112335; (Nematoda Life Stage, in situ reporter) PMID:23112336
- pdf-1 (Pigment dispersing factor homolog pdf-1): (Nematoda Life Stage, in situ reporter) PMID:33378642
- sox-2 (HMG box domain-containing protein;Transcription factor sox-2): (Nematoda Life Stage, RNA in situ) PMID:26153233; (Nematoda Life Stage, in situ reporter) PMID:26341465
- tax-6 (Serine/threonine-protein phosphatase 2B catalytic subunit): (Nematoda Life Stage, in situ reporter) PMID:11879652
- unc-42 (Homeobox protein unc-42): (L4 larva Ce, expression assay) PMID:32814896; (Nematoda Life Stage, expression assay) PMID:34165428; 1 more
- unc-47 (Vesicular GABA transporter): (Nematoda Life Stage, in situ reporter) PMID:27740909
- unc-7 (Innexin;Innexin unc-7): (Nematoda Life Stage, in situ reporter) PMID:19621339
- unc-9 (Innexin;Innexin unc-9): (Nematoda Life Stage, in situ reporter) PMID:19621339
- vab-2 (Ephrin RBD domain-containing protein): (Nematoda Life Stage, in situ reporter) PMID:23979582
- vab-8 (Kinesin-like protein vab-8): (Nematoda Life Stage, immunohistochemistry) PMID:9581759
- zag-1 (Zinc finger E-box-binding homeobox protein zag-1): (Nematoda Life Stage, in situ reporter) PMID:30291162; (L4 larva Ce, in situ reporter) PMID:32814896
